# NKX1-2 (NK1 homeobox 2)

Organism: Homo sapiens
Source: ChEA3 tissue library, skin
Content: genes co-expressed with the factor in samples of this tissue

Co-expressed genes (300):
CD24, RCC2, FAM169A, EPCAM, NALF2, PCDH1, CDK18, BCR, LMTK3, N4BP3, PKP2, GDF3, LSR, TDRP, SINHCAF, MID1IP1, SCD, STK26, MAP3K9, PRSS8, ARID3B, EPHA1, SLC38A1, CORO2A, SEPHS1,
FGF11, PLS1, DNMT3B, F11R, CRYGEP, LIN28B, VRTN, RASGEF1A, SPINT1, HTR7, RP5-862P8.2, CRIPTO, CARD11, L1TD1, FZD5, HMGB3, ZIC3, LIN28A, MAP7, DSG2, FRAT2, NLRP3P1, KIF26A, SALL4, CGN,
SQLE, MMP15, ARHGEF16, DHCR24, KLKB1, CENPVL1, RP11-141O19.1, POLR3G, SCNN1A, AGPAT5, KIF1A, TRIM71, JPT2, ZSCAN10, DEPDC1B, USP44, YBX2, CNTNAP2, LARGE2, RCOR2, ABCB10P1, NLN, ITLN2, JPH1, RTN4R,
ZFP42, RPS6KA1, DHCR7, NLRP2, BAIAP2L1, KLRG2, JARID2, RBM38, PRKCQ, PRKCZ, RNF44, SLC16A9, NNAT, CHST4, ARL5B, NMRK2, BEND4, SMPDL3B, CYP2S1, EPHB4, TAFA4, PAWR, RIMS4, ETV4, UNC5D,
KBTBD8, RP1-302G2.5, OTX2, CLDN6, CNMD, TTC9, CECR2, SLC16A1, BNIP3P9, CBS, TTLL12, MARK1, GRB7, CAMKV, PRDM14, TJP2, NIPSNAP1, CDS1, PCSK9, PDE9A, CLDN7, RP11-240B13.2, SH3BP1, TBL1Y, DDR1,
KLHDC7A, FGFR4, PRKCI, CTD-2561J22.2, SLC29A2, SYT6, EPB41L4B, GALNT3, LRRC20, LL0XNC01-16G2.1, PROKR1, CUZD1, GAL3ST3, GALNT7, NHERF1, STRBP, SNRPN, SCN4A, CRIP3, OGDHL, XPR1, PDZD4, SLC7A3, GRID2, LLGL2,
TNNI3, ADD2, RP11-420K14.3, HSD17B12, CALB1, PPP1R26, FNBP1L, SPINT2, ZNF204P, PCDHAC1, ANXA3, C2CD4C, ANOS1, TRIM28, GABRB3, HRH3, DOK7, LAPTM4B, LEMD1, NR6A1, C13orf42, TERF1, PRM1, AIF1L, VWDE,
PLA2G3, HK1, CBX2, RAP1GAP2, CCDC92B, CDH3, USP28, YWHAG, LRRC8A, RP5-1155K23.4, ESRP1, ZIC5, SREBF2, CDH1, HTR1A, AZIN1, ERVMER34-1, SLC38A5, PROSER1, UGP2, PODXL, PRSS44P, ZDHHC19, NODAL, LRRC37A12P,
NUP205, SMARCD1, KLHL23, LRRN1, DPEP3, CTBP2, HNRNPC, RASL11B, JPH3, PDYN, ATP13A2, MSH2, HYOU1, RRP1B, RP11-255A11.4, ALPL, PROKR2, PLEKHG6, VAV2, LPCAT1, COL4A6, PIM2, ACVR2B, PHGDH, RP11-554D14.2,
PTPN5, B3GNT7, GET1P1, KDM1A, ARHGAP19, PHC1, TENT5B, RP5-1187M17.10, ACLY, ITGA6, DTNB, TUNAR, MDFI, FASN, HMGA1, DGKK, KCTD8, TRAF4, SLC7A5, SH2D5, JPT1, BEND3, KIRREL2, TMEM102, KRT8,
ARHGAP8, LRFN2, LIPG, WNT7A, RP11-544M22.13, G3BP2, PELP1, NUDT10, HOMER1, ZNF398, TGFA, PHC1P1, TKT, ZDHHC22, HES3, TNFRSF10A, FBXO2, AHCY, FGF4, UCMA, DAZAP1, FRAS1, SEL1L3, SLC45A3, TCF20,
RPRD1A, LARP7, SC5D, VASH2, ZIC2, IGLON5, C16orf96, WWC1, UGT1A6, ZNF732, ZBED10P, RAB11FIP4, RAB17, FAM222B, ACACA, ARHGEF18, PSAT1, PROSER2, C19orf84, TDRKH, TCF3, CHST8, AP1M2, PRSS50, PLEKHG3
